# myosin V binding

Organism: Xenopus tropicalis
Source: Gene Ontology annotations
Aspect: molecular function
Evidence codes: IBA biological aspect of ancestor

Binding to a class V myosin; myosin V is a dimeric molecule involved in intracellular transport.

Genes annotated directly: enables, IBA (6):
rab10 rab10l rab39b rab3b rab3c rab3d

Identifier: GO:0031489
Parent terms: is a myosin binding
